Gene set: oligosaccharide metabolic process
Species: Homo sapiens
Database: Harmonizome dataset GO Biological Process Annotations 2015
Description: The chemical reactions and pathways involving oligosaccharides, molecules with between two and (about) 20 monosaccharide residues connected by glycosidic linkages. (Gene Ontology, GO_0009311)
Link: http://amigo.geneontology.org/amigo/term/GO:0009311
Set type: biological process

Genes (43):
CTBS, ST6GAL2, HEXB, FUT8, ALG8, LALBA, FUT3, ST3GAL6, NEU1, COG2, MPDU1, GAL3ST3, ST8SIA4, NEU4, MGAT4B, B4GALT1, B3GALT2, MAN1A2, MGAT4A, ST8SIA2, NEU2, IDUA, ST6GALNAC6, GLA, MOGS,
ST6GALNAC5, ST8SIA6, MAN2A1, GM2A, MAN1B1, TREH, B3GALNT1, NEU3, GNPTG, ALG6, MGAT2, PRKCSH, GAA, ST6GALNAC1, NAGA, B3GALT1, GAL3ST4, ST8SIA3
